# KIAA0895

Organism: Homo sapiens
Source: miEAA, NPInter mature

microRNAs (33):
hsa-miR-548c-3p, hsa-miR-144-3p, hsa-miR-135b-5p, hsa-miR-503-3p, hsa-miR-411-3p, hsa-miR-3118, hsa-miR-29c-3p, hsa-miR-337-3p, hsa-miR-27a-3p, hsa-miR-556-3p, hsa-miR-331-3p, hsa-miR-384, hsa-miR-379-3p, hsa-miR-205-5p, hsa-miR-16-1-3p, hsa-miR-29a-3p, hsa-miR-767-3p, hsa-miR-655-3p, hsa-miR-27b-3p, hsa-miR-32-3p, hsa-miR-596, hsa-miR-493-5p, hsa-miR-4676-3p, hsa-miR-374c-5p, hsa-miR-96-3p,
hsa-miR-134-5p, hsa-miR-362-5p, hsa-miR-29b-2-5p, hsa-miR-25-3p, hsa-miR-329-3p, hsa-miR-1911-3p, hsa-miR-577, hsa-miR-892c-3p
